# positive regulation of endothelial cell differentiation

Organism: Gallus gallus
Source: Gene Ontology annotations
Aspect: biological process
Evidence codes: IEA electronic annotation; ISS sequence or structural similarity

Any process that activates or increases the frequency, rate or extent of endothelial cell differentiation.

Genes annotated directly (1):
- BTG1 (BTG anti-proliferation factor 1): involved in, ISS

Genes annotated directly: involved in, IEA (4):
VEZF1 BMP4 ATOH8 BMP6

Identifier: GO:0045603
Synonyms: up regulation of endothelial cell differentiation; up-regulation of endothelial cell differentiation; upregulation of endothelial cell differentiation
Parent terms: is a positive regulation of epithelial cell differentiation; is a regulation of endothelial cell differentiation
Regulates: positively regulates endothelial cell differentiation
